Organism: Candida albicans SC5314
Source: Gene Ontology annotations
Aspect: biological process
Evidence codes: IBA biological aspect of ancestor; IMP mutant phenotype

Genes annotated directly (2):
- HOM3 (aspartate kinase): involved in, IBA
- HOM6 (homoserine dehydrogenase): acts upstream of or within, IMP PMID:27089825 | involved in, IBA

GO term: L-homoserine biosynthetic process
The chemical reactions and pathways resulting in the formation of homoserine, alpha-amino-gamma-hydroxybutyric acid.
Identifier: GO:0009090
Synonyms: homoserine anabolism; homoserine biosynthesis; homoserine formation; homoserine synthesis
Parent terms: is a amino acid biosynthetic process; is a L-homoserine metabolic process; is a non-proteinogenic amino acid biosynthetic process
